Transcription factor: ZNF658 (zinc finger protein 658)
Species: Homo sapiens
Database: ChEA3 tissue library, liver
Content: genes co-expressed with the factor in samples of this tissue

Co-expressed genes (300):
ZNF658B, ZNF12, RP11-210N13.1, KLHL11, FREY1, ZNF510, SLC2A3P4, PKDREJ, SNX13, AC121251.1, KLHL9, EVI5, RP11-330C7.3, ERCC6L2, KIDINS220, MYL6BP1, CTC-325H20.7, RP11-537I16.2, ZNF197, ATP5PBP5, ZNF225, SMU1, ZC2HC1B, MTCO3P29, ZSCAN12,
ZNF627, KCNIP4, SECISBP2L, RP11-12D24.6, RPL7AP2, EFCAB7, TOGARAM1, RP11-146D12.6, RP11-327I22.3, DNM1P47, RIC1, KB-1410C5.1, MRPL57P8, PHKBP2, RP11-349A22.2, STRN, RP3-425P12.4, RP11-299L17.1, RP11-212D19.5, ZNF491, RP11-347C12.9, CYCSP43, RP11-767L7.2, BTBD8, TRBV29OR9-2,
RP11-447L10.1, TRAV40, NAA30, AC073069.2, CH17-219N22.1, PDCL2P2, IREB2, RP11-263C24.3, DPY19L1P2, TREML5P, SUMO2P14, DLG1, GDAP2, FBXO28, SKIC3, PKN2, ACVR2B, TRAV34, UBTFL10, POFUT3, RP11-740N7.3, TRAJ27, MTCO2P33, ZNF566, TCF12,
RP11-621H8.1, TRAF6, HMGB3P1, TRAJ13, TRAJ26, TRAJ21, MTND4LP9, MTND3P23, PRADC1P1, TRAJ6, GJE1, TRAJ17, RBAK, ZNF484, AL358113.1, ZNF441, ZZZ3, RP1-144C9.2, HMGB3P9, RP11-613C6.4, LRRC4C, INTS2, OR5B21, LAGE3P1, ZP2,
AC024937.2, ZNF235, HERC2P7, AADACL2, TRAJ12, OR2D3, TBC1D5, MIOS, RP11-317N8.4, RALGAPA1P1, VIRMA, SYDE2, LSM1P1, FEM1B, KRABD2, NCBP1, ZBTB6, CYCSP24, EPM2A, AP000445.1, RP11-472F19.1, ZNF79, ZNF254, RP11-15H20.2, SMARCAD1,
RP11-439M15.1, EXOC5, ZNF180, ZSCAN23, PAFAH1B1, SAMD13, ZNF260, R3HCC1L, MRPL51P2, FKTN, TRAJ7, RP11-526D8.11, PHB1P7, DDX6, HSPA8P6, PMS2, RP5-877J2.1, RABEP1, RP11-106E7.1, TMEM232, SUMO2P8, RAD23BP1, RP11-318G8.1, CUL4AP1, RP11-337A23.5,
ABCA11P, ZFP91, RP11-536P16.2, ACAP2, NDFIP1P1, ZNF45, RPL23AP72, RP11-277I20.2, MSANTD4, STX17, RP11-109N23.1, GLDCP1, WDFY3, AC006028.11, AC004022.8, PCNX1, STARD13, FOCAD, RANBP6, PIGN, RBM12B, SPAG9, CUL3, DDHD2, RP11-479F13.1,
ZNF594, WDR3, ZNF644, TRIP12, ZNF887P, AC004022.7, RP11-472I20.6, SMARCA2, RPL12P47, FBXO30, TMEM106B, AC069368.3, ZNF573, ZNF772, MKLN1, KB-1205A7.1, MFAP3, WDR5B, ABRAXAS2, KATNBL1P2, FBXL17, HSPE1P7, G2E3, BRWD1, PHKA1P1,
ZNF354C, TUBB8P1, RP3-399J4.4, ENTPD7, HECTD1, S1PR3, FRS2, AC087163.2, TRAV12-1, EBAG9P1, AC096921.2, CTD-2522E6.4, RP3-525L6.2, LRIG2, PCYT1A, CPSF2, PNPT1P1, ALX4, KLF4P1, METTL16, PEX12, FAM25EP, ZBTB5, CRPPA, RALGAPA1,
MED13, GRM3, RP11-640N20.8, RP11-270F18.2, NEK1, API5, TOP2B, KIAA1143, OSCP1, HNRNPA1P20, RPL35AP3, TRPM7, RP11-677M14.5, SPDYE22P, RP11-864J10.2, OR5AU1, BTBD7, SP3, RP11-392A14.9, DPY19L2P4, TRIM44, UBR5, PRDM11, C6orf120, TTC17,
CEP97, SCRN3, RP11-52I18.1, TNKS2, RP11-676M6.1, APPBP2, POLR2M, SETP17, OSTCP8, RP11-927P21.12, RBFOX2, ZNF426, TMX2P1, NSFP1, MTREX, TOPORS, ARHGEF12, CIMIP7, VN1R28P, RP11-90E9.1, PPEF2, POLH, RGS17P1, CTAGE7P, ANKRD34C,
RBMS3, ZMYM4, AL109923.1, RPS6KB1, TRIM39-RPP21, MPDZ, ZNF227, ZSCAN20, EXOC4, ZMYM1, CAPRIN1, UBE4B, SUMO2P19, RP11-384A12.1, RP11-160A9.3, RP11-762B21.5, CBX5P1, CDK15, B3GALNT2, HMGB1P14, ZNF546, ZNF502, KLHL28, SCAF8, ZNF100
